GO term: cellular hyperosmotic salinity response
Species: Drosophila melanogaster
Database: Gene Ontology annotations
Description: Any process that results in a change in state or activity of a cell (in terms of movement, secretion, enzyme production, gene expression, etc.) as a result of detection of, or exposure to, an increase in the concentration of salt (particularly but not exclusively sodium and chloride ions) in the environment.
Identifier: GO:0071475
Synonyms: cellular response to hyperosmotic salt stress
Parent terms: is a hyperosmotic salinity response; is a cellular response to salt stress; is a cellular hyperosmotic response
Aspect: biological process
Evidence codes: IMP mutant phenotype

Genes annotated directly (1):
- Mekk1 (Mekk1): involved in, IMP PMID:11574474
